Albinism, Oculocutaneous
Homo sapiens, Harmonizome dataset HuGE Navigator Gene-Phenotype Associations

Set type: phenotype
Association: gene-phenotype associations by automated GWAS curation
Measurement: genetic association by text-mining

Genes (16):
- HPS3 (HPS3 biogenesis of lysosomal organelles complex 2 subunit 1)
- HPS4 (HPS4 biogenesis of lysosomal organelles complex 3 subunit 2)
- PMEL (premelanosome protein)
- CFB (complement factor B)
- SLC45A2 (solute carrier family 45 member 2)
- C2 (complement C2)
- WHR1 (winged helix repair factor 1)
- NELFE (negative elongation factor complex member E)
- SKIC2 (SKI2 subunit of superkiller complex)
- SLC24A5 (solute carrier family 24 member 5)
- MC1R (melanocortin 1 receptor)
- HPS1 (HPS1 biogenesis of lysosomal organelles complex 3 subunit 1)
- OCA2 (OCA2 melanosomal transmembrane protein)
- GPR143 (G protein-coupled receptor 143)
- TYRP1 (tyrosinase related protein 1)
- TYR (tyrosinase)
